GO0007610 behavior
Rattus norvegicus, miEAA, miRWalk GO mature

microRNAs (4):
rno-let-7d-5p, rno-miR-124-3p, rno-miR-134-5p, rno-miR-376b-5p
